# interleukin-10 receptor activity

Organism: Bos taurus
Source: Gene Ontology annotations
Aspect: molecular function
Evidence codes: IBA biological aspect of ancestor; IEA electronic annotation

Combining with interleukin-10 and transmitting the signal from one side of the membrane to the other to initiate a change in cell activity.

Genes annotated directly (1):
- IL10RA (interleukin 10 receptor subunit alpha): enables, IBA; IEA

Identifier: GO:0004920
Synonyms: IL-10 receptor activity; IL-10R
Parent terms: is a cytokine receptor activity
